PD230043
Homo sapiens, Probes & Drugs

Targets (8):
- FFP: biochemical pActivity 4.2
- RAB9A (RAB9A, member RAS oncogene family): biochemical pActivity 5.55
- GLA (galactosidase alpha): biochemical pActivity 5.7
- CAWG_05553: cellular pActivity 5.89
- LEF: biochemical pActivity 4.5
- ALDH1A1 (aldehyde dehydrogenase 1 family member A1): biochemical pActivity 4.5
- LMNA (lamin A/C): biochemical pActivity 4.95
- HPGD (15-hydroxyprostaglandin dehydrogenase): biochemical pActivity 4.55
